Organism: Homo sapiens
Source: miEAA, miRTarBase mature

microRNAs (12):
hsa-let-7b-5p, hsa-miR-122-5p, hsa-miR-149-5p, hsa-miR-221-3p, hsa-miR-382-5p, hsa-miR-409-5p, hsa-miR-455-3p, hsa-miR-485-5p, hsa-miR-544a, hsa-miR-615-3p, hsa-miR-92a-3p, hsa-miR-96-5p

microRNA set: DYNC1H1
